viable swollen vegetative cell
Schizosaccharomyces pombe, PomBase single-locus phenotype annotations

A cell morphology phenotype observed in the vegetative growth phase of the life cycle in which a cell is viable and has a larger volume than normal. In a swollen cell, both length and diameter may be greater than normal, although the cell is only considered elongated if the length:diameter ratio is also greater than normal.

Identifier: FYPO:0002377
Synonyms: viable swollen cell during vegetative growth; viable vegetative cell with increased cell volume
Parent terms: is a swollen vegetative cell; is a viable vegetative cell
Child terms with annotated genes: viable swollen vegetative cell with abnormal cell shape (13); increased cell volume at division (2); increased cell surface area at division (1)

Genes whose perturbation gives this phenotype (7):
- cdc42 (Rho family GTPase Cdc42): cdc42-mCherrySW-psy1TM (fusion_or_chimera, Not assayed or wild type, microscopy) PMID:25837586; cdc42-mCherrySW-ritC (fusion_or_chimera, Not assayed or wild type, microscopy) PMID:25837586
- tol1 (3'(2'),5'-bisphosphate nucleotidase/inositol-1,4-bisphosphate 1-phosphatase): tol1delta (deletion, microscopy) PMID:10850973
- wis4 (MAP kinase kinase kinase Wis4): wis4-deltaN1-958 (partial_amino_acid_deletion, Overexpression, microscopy) PMID:9321395
- tef102 (translation elongation factor EF-1 alpha Ef1a-b): tef102+ (wild_type, Overexpression, microscopy) PMID:10526238
- mam2 (pheromone p-factor receptor Mam2): mam2-P261L (amino_acid_mutation, Not assayed or wild type, Particle size and count assay) PMID:15659165
- aps1 (diadenosine 5',5'''-p1,p6-hexaphosphate hydrolase Aps1): aps1+ (wild_type, Overexpression, microscopy) PMID:12387729
- sts5 (Dis3L2-like 3'-5'-exoribonuclease): sts5+ (wild_type, Overexpression, microscopy) PMID:8886983

Further genes annotated to more specific terms (15):
act1, asp1, cdr2, gdt1, int6, its8, kin1, mid1, moe1, pck1, rga4, rga6, shk1, srp54, tea4
